Organism: Arabidopsis thaliana
Source: miEAA, miRBase Seed family mature

microRNAs (1):
ath-miR829-3p.2

microRNA set: AAAUUAA
